Organism: Schizosaccharomyces pombe
Source: PomBase single-locus phenotype annotations

Genes whose perturbation gives this phenotype (1):
- sty1 (mitogen-activated protein kinase Sty1): sty1delta (deletion, cell growth assay) PMID:29900664

Phenotype: stationary phase viability unaffected by alpha-hibitakanine
A cell population phenotype in which the proportion of cells in the population remains viable after entering stationary phase does not change in the presence of alpha-hibitakanine. Normally, wild-type cell populations survive longer in the presence of alpha-hibitakanine than in its absence.
Identifier: FYPO:0006737
Synonyms: loss of stationary phase viability extension in presence of alpha-hibitakanine
Parent terms: is a cell population phenotype; is a abnormal phenotype
